Gene list: lung fibroblast cell line
Species: Homo sapiens
Database: Harmonizome dataset TISSUES Text-mining Tissue Protein Expression Evidence Scores
Set type: tissue
Association: protein-tissue associations from automated text-mining of biomedical literature
Measurement: association by text-mining

Genes (816):
HPRT1, TP53, FN1, SLC35A2, TGFB1, CAT, UGT1A3, UGT1A9, SOD2, UGT1A10, PLAAT4, H2AX, UGT1A7, UGT1A8, UGT1A5, UGT1A4, CDKN1A, TERT, UGT1A1, HGF, KNG1, BDKRB1, CDKN2A, CYP1A2, CYP1A1,
TOP1, CDK2, GLB1, SULT1A1, CDK4, ATM, NFU1, CASP3, B3GAT2, CSNK2A1, PARP1, JUN, DECR1, HSPA4, GPX1, CCN2, COL1A2, HMGB3, NFYB, SLC35B1, NFYA, GPX4, GSTM2, DENND4A, UNG,
GPX5, HIC1, ANXA5, MSRA, TNF, PLG, AKT1, BAX, ERCC2, IGHV4-39, MNT, PPIG, TMEM53, TERF1, SARS1, HES3, TYMS, IL32, FBXO17, HRAS, GSAP, CYP2E1, CAVIN1, IL1B, RPS10,
ROMO1, EPHX1, NQO1, MMP2, DHFR, DNAH8, TOP3A, CCND1, H3-7, MRPL37, H3-3A, H3-3B, EML1, CALM2, LOX, MMP1, CYP1B1, CDK1, ATP2C1, GSR, MCRS1, TIMP1, SIRT1, FOS, CALM3,
BDKRB2, CALM1, SFXN3, EIF3F, GADD45A, SAMD3, PRKDC, IL1A, CAPN7, MCM8, UGT2B4, XPA, SERPIND1, KDSR, DNMT3B, FEN1, IFNA1, FGF2, GSTA1, MGMT, G6PD, STIP1, SMAD3, IRS2, ALB,
TF, MAX, GSTA3, GSTA4, CDK6, CCNB1, ODC1, GUCY1B2, GUCY1A2, DCTD, PLAT, ATP23, INS, ZNF3, TSPO, CASP8, RB1, RTN3, SMAD2, IRS1, MCRIP2, GSTA2, DRAM1, PCNA, MYC,
LTBP1, BLMH, HMOX1, CYP2B6, SLC17A5, IGF1, CCL16, IL24, TDP1, MT2A, MDM2, ANTXR1, DLG2, CLU, XRCC1, CHIC2, SLC13A3, E2F4, MACROH2A1, HSF1, PDE4A, MET, CYP3A4, RANBP10, ABCA1,
IARS1, FGF1, POR, PTGS2, CASP9, TIMP2, ITPRID2, MTOR, ADK, DNAJC28, CAD, MX1, SRSF1, SCRN1, SP100, PLK3, ACTR1B, EIF4E, PDE12, IFNB1, GALNT6, GGCT, GSS, ICAM1, PCSK9,
CCDC112, TTC3, ADAM33, DNMT1, IFNA7, ITGA2, XRCC5, SMARCAD1, COL1A1, ACP2, BRCA2, BCKDHB, GUCY2F, ELN, DCN, CCL11, WDR45, ALPG, ALPL, ALPP, TGM2, CREBZF, SULT1A4, IFNA6, MMP9,
FPR2, E2F3, DIXDC1, UHRF2, PKLR, HTR1E, EGFR, ELANE, ST7, ACP3, ACTG1, XRN1, CSN1S1, UGT1A6, VRK2, NFKBIA, CXCL8, C19orf33, DHPS, KLF12, NSMAF, ATR, RPS6KB1, H2AC7, H2AC14,
H2AC12, H2AJ, SULT1C2, MACROH2A2, RPS27, H2AC17, H2AB2, H2AB1, H2AZ2, AGPAT1, H2AC11, H4C9, H4C8, H4C4, H4C11, H4C5, H4C15, H4C14, H4C3, H4C2, H4C1, H4C12, H4C6, H4C16, H4C13,
H2AC8, H2AC4, SEBOX, RAD51C, PDCD4, TNKS, ERCC1, ACTB, DCP1A, CSF2, SULT1A3, CCNH, EIF4A1, GGT1, VCL, IFI6, PKM, SSBP2, TGM1, CYP2D6, GUCY1A1, MIR186, FAU, HIF1A, UHRF1,
WEE1, HSP90AA1, DNTT, MKRN1, IFNA10, MAPK8, MRE11, MCM3, WNT2, SERTAD1, LEMD1, CDK10, TGFB2, AKR7A2, ALDH3A1, BTF3, RPN2, ITGA11, CDSN, H2AC20, MSRB2, H2AC19, H2AC18, ATG5, EEF2,
CARD10, CST5, ESYT1, HMGCR, GSDME, OLFML3, PPP2R3A, LPO, GUCY2C, UBR2, NPR1, ARID1A, ARL3, UGT2B11, CTSB, WIPI1, NKRF, ALDH1A1, NOP2, IL11, CYP11B2, HNRNPA3, SSNA1, NEIL2, PDCD6IP,
GUCY1B1, PFDN4, CAV1, TDP2, PDE5A, PDSS2, IFNA8, PTPN11, NDUFS1, IFIT1, F2, TNFSF10, UGT2B10, ITGA1, S100A6, PDGFB, MGST1, HDAC9, CCND3, PRMT6, UGT2B15, MMP3, TGFBR1, RPL34, EP400,
MCM7, TNFRSF1A, CYP2D7, UBE4A, NDC1, FTH1, NANOG, MAP4, CH25H, SESN1, CSPG5, LPA, PLAU, RAD51, MATR3, KIFC1, SOD3, EGR1, BCL2, NTSR1, CSTA, CELA1, ACTL6A, COPB2, GSTP1,
IGLV5-48, NFE2L3, DDB1, LDLR, C1QTNF5, ZNHIT2, ARSA, RPS6, CCNA1, MYLK3, BIRC5, PIK3R3, NPL, PTGS1, PPM1B, DCK, MTA1, JAML, STK17B, KRAS, CDK16, H2AZ1, CREB1, EPHX2, GSTM4,
TXNL1, CPSF4, COG1, CDK7, GALNT1, MIR210, CPZ, SEC61A1, NBAS, MS4A3, PDIA3, QSOX1, LYZ, WWOX, NPB, ELAVL1, KLF10, RPN1, MMP7, HPD, TEP1, SF1, U2AF2, XRCC3, TRIM44,
SYNCRIP, TUBGCP4, TPM1, UCHL1, IFNAR1, RNASE1, EMC3, NRF1, MBD2, POLQ, CYP11B1, ALDH1A3, ALDH1B1, LARS1, ALDH1A2, FDX1, PSMC6, SNRNP200, POMP, ALDH2, SPRY1, CMA1, MMP24, RCN1, DPT,
NPR2, AZU1, SLC15A4, SLC2A1, TRPA1, LHB, NOS3, CSF1, E2F5, PTN, ARHGAP18, MMP28, AREG, CRYZ, STARD13, RAN, IL13, GUCY2D, PLCG1, SMUG1, PYCR1, MMP17, CSF1R, ARHGAP35, RGS1,
MAP4K4, NDUFB9, MIR133B, PGM3, CST3, TMPRSS11D, HDAC2, MRTFA, F2R, PTGES2, SRRM2, CTSS, CCN4, CCL26, RPSA, IDO1, KLF6, YY1, LAP3, ACVR1, XRCC6, ALDOA, RPTOR, MAPK3, TKFC,
IL4I1, RAD23B, CLPB, IGLV5-52, NAT2, HSPE1, MIR21, GSTM1, MAPK9, GABPB1, ASL, POLM, HACD3, MADD, NDUFS4, TFG, GNB1L, GPC1, LMNB2, PDCL, ACVR2A, MAPKAPK2, SUPT20H, ACVR1B, PEA15,
LIPI, TRIM15, BSG, TRIM10, SMAD7, ARSD, TRAF3, RND1, NASP, TRRAP, GALNT3, MT1G, MPEG1, RRM2B, CAPNS1, ATP7A, UGT2B7, CLEC3B, USP5, S1PR2, LMAN1, GZMM, LGALS9, TRIM26, COL3A1,
NFIB, DDX6, UGT2A1, DCLK3, AURKA, ARSL, NFIA, RECQL4, HSPH1, MIR19A, TRIM28, NDRG1, IFIT2, MMP8, HES2, GADD45B, SPTBN1, CALU, MT1X, STAT6, RNASEL, CTNNA2, DDOST, FST, POT1,
IDH2, CAMK1, GALNT12, KDM5C, HSPA2, PTPRA, SOX18, LGALS3, RNASE3, MCM4, CYBA, SPINK1, DUSP5, MXD4, SLC19A2, RAD17, GABARAPL1, LAMA4, GCAT, MGAT4C, MIR25, DUSP4, HNRNPL, MT1E, DFFA,
TFAP2A, PRIM1, XRCC2, PCGF2, B3GALNT1, LY9, C1R, PLS3, TNFRSF10B, CHN2, HPGDS, IGHV3-30, DDB2, KDM6A, PLEKHB1, CYB5R3, HDAC8, ADCY2, MMP25, RAB10, KDELR1, UBR1, IGLV3-9, SAA4, CPE,
IFI16, PDP1, CPLX2, ARHGEF1, YWHAZ, LTF, ATG7, RAP1GAP, PPM1D, THY1, CDA, GSN, DVL3, YJU2B, LSR, C1S, AATF, GLO1, RPS6KB2, IDH1, COL18A1, FANCB, PPY, CRNN, DFFB,
RCOR1, SERPINF1, UPF1, IRF9, NUDT5, GMNN, ILF3, MIXL1, APEX1, OPLAH, FGFBP1, APRT, VIPR2, TAGLN, IL1R1, ART1, HLCS, ATP2B4, ABCC3, ING1, NPY1R, ATIC, RICTOR, ATF3, XRCC4,
TOX, NOX4, VEZF1, XIAP, TECR, NCSTN, FBLIM1, CAMK2G, RAPGEF3, XCL1, WNT5B, FNDC3A, MPI, IGLV2-14, SGO1, ZFX, ABCC5, LMX1A, AMBP, NUPR1, OCRL, NLRP3, DYNLL1, CHEK1, DDAH1,
OSM, ST13, H1-5, DGUOK, PLD1, ADSL, FUS, UPRT, APLP1, GSTT4, HGFAC, GSTT1, SCAI, REV3L, STAT1, RAC2, RARG, BACE1, MLN, TICAM2, CEACAM5, SMAD6, HSD17B6, SHKBP1, MYL3,
SYN3, SELENOS, SYCP3, SDHA, SUV39H1, DNMT3A, PRMT5, DUSP1, SPHK1, PPP1R15A, NDN, TGFB3, DUT, KAT5, SIX5, CFH, CPT2, FOSL1, UMPS, ITGB2, ATP5PO, PPIB, CDH1, GALK1, TNFSF15,
CHPF, CARM1, IRF3, CD81, HSH2D, CA9, MUTYH, CDC25C, BMI1, PABPN1, TLR3, GREM1, MMP19, SORL1, EIF4EBP1, E2F1, CAMKK2, DNASE2, CRABP1, IGLV2-8, PTPRJ, HPR, PCSK6, GDA, EIF2AK3,
APOA1, PTPRN2, CCL2, CKAP2, BMP2, NR4A3, FANCA, TRPV2, EP300, SPINT1, NPAT, ACOT1, EIF5A, GADD45G, CD248, MATN1
